Disease: essential thrombocythemia
Species: Rattus norvegicus
Database: Alliance of Genome Resources disease annotations
Description: A myeloproliferative neoplasm that is characterized by sustained thrombocytosis in the blood, increased numbers of large, mature megakaryocytes in the bone marrow, and episodes of thrombosis and/or hemorrhage and that results in the overproduction of platelets.
Identifier: DOID:2224
Synonyms: autosomal dominant thrombocytoses; autosomal dominant thrombocytosis; essential thrombocythaemia; Essential Thrombocythemias; familial thrombocytosis; Hemorrhagic Thrombocythemia
Parent terms: is a myeloproliferative neoplasm; is a thrombocytosis
Evidence codes: IEA electronic annotation

Associated genes (11):
- Calr (calreticulin): implicated via orthology, IEA based on CALR (Hsa); IEA based on CALR (Hsa), Calr (Mmu)
- Cd36 (CD36 molecule): marker via orthology, IEA based on CD36 (Hsa)
- Cd40lg (CD40 ligand): marker via orthology, IEA based on CD40LG (Hsa)
- Elane (elastase, neutrophil expressed): marker via orthology, IEA based on ELANE (Hsa)
- Jak2 (Janus kinase 2): implicated via orthology, IEA based on JAK2 (Hsa), Jak2 (Mmu); IEA based on JAK2 (Hsa)
- Mpl (MPL proto-oncogene, thrombopoietin receptor): implicated via orthology, IEA based on MPL (Hsa)
- Myb (MYB proto-oncogene, transcription factor): implicated via orthology, IEA based on Myb (Mmu)
- Sh2b3 (SH2B adaptor protein 3): implicated via orthology, IEA based on SH2B3 (Hsa)
- Thpol1 (thrombopoietin like 1): marker via orthology, IEA based on THPO (Hsa)
- Vcam1 (vascular cell adhesion molecule 1): marker via orthology, IEA based on VCAM1 (Hsa)
- Vwf (von Willebrand factor): implicated via orthology, IEA based on VWF (Hsa)
